Organism: Arabidopsis thaliana
Source: Gene Ontology annotations
Aspect: biological process
Evidence codes: IEP expression pattern; IGI genetic interaction; IMP mutant phenotype; IPI physical interaction

Genes annotated directly (4):
- STO (B-box zinc finger family protein): acts upstream of or within, IEP PMID:25656233; IGI with PIF4 PMID:25656233; IPI with PIF4 PMID:25656233
- CRY1 (cryptochrome 1): involved in, IMP PMID:21457375
- BIM1 (basic helix-loop-helix (bHLH) DNA-binding superfamily protein): acts upstream of or within, IMP PMID:23763263
- BEE1 (BR enhanced expression 1): acts upstream of or within, IMP PMID:23763263

GO term: positive regulation of shade avoidance
Any process that activates or increases the frequency, rate or extent of shade avoidance.
Identifier: GO:1902448
Synonyms: up regulation of shade avoidance; up-regulation of shade avoidance; upregulation of shade avoidance
Parent terms: is a positive regulation of response to stimulus; is a regulation of shade avoidance
Regulates: positively regulates shade avoidance
